# KU-19-19

Organism: Homo sapiens
Source: Harmonizome dataset COSMIC Cell Line Gene CNV Profiles
Set type: cell line
Association: gene-cell line associations by copy number variation of gene across cell lines
Measurement: copy number variation by microarray

disease: carcinoma, transitional cell (Cell Line Ontology, CLO_0007123)

High copy number (33):
LRP5 KRTAP5-7 KRTAP5-9 KRTAP5-11 KRTAP5-8 KRTAP5-10 GAL NADSYN1 FLJ42102 TESMIN DHCR7 CPT1A IGHMBP2 MRPL21 MRGPRD MRGPRF SHANK2-AS3 MIR3664 TPCN2 MIR548K FADD MYEOV PPFIA1 CTTN ANO1
FGF3 FGF4 FGF19 CCND1 LTO1 PPP6R3 SHANK2-AS1 SHANK2

Low copy number (3):
IFNA8, IFNA1, IFNE
